Organism: Homo sapiens
Source: DSigDB
Evidence: text mining of abstracts

Genes named with it (186):
- ABCA1: PMID 24292485, 22032908, 20937772, 20100334, 20609916, 20609916
- ABCC10: PMID 22014307, 20974851, 22042986, 22352759, 23955087, 20142516
- ACHE: PMID 22280344, 23323211, 21360057, 20109441, 22414871, 22829062
- ACKR5: PMID 23136203, 24702065, 24702065, 24948307, 21322034, 24231355
- ACO1: PMID 24699638, 23518448, 23518448, 23265191, 23265191, 22813754
- ACOX2: PMID 23894416, 23227172, 20824272, 23896515, 21986200, 24268148
- ACP1: PMID 21129966, 20178744, 23584899, 23584899, 20919935, 20015650
- ACP2: PMID 20079848, 21861534, 21464135, 21035736, 23567999, 21397660
- AGT: PMID 24436288, 21038902, 20026607, 23033876, 24211583, 24211583
- AKR1B1: PMID 21256748, 21185307, 21722790, 24009453, 21878636, 23289893
- ALB: PMID 22607131, 24345789, 23291446, 21472299, 21472299, 21175544
- ALDH1B1: PMID 23670666, 23126373, 24444054, 21401890, 21401890, 21536753
- AMACR: PMID 21553491, 23416103, 19712539, 22417380, 19932715, 23428970
- APEX1: PMID 23726996, 23726996, 22279581, 23492768, 24632493, 24632493
- APP: PMID 24341625, 22784002, 24915003, 21946097, 21794140, 22072992
- APRT (adenine phosphoribosyltransferase): PMID 20967800, 20639135, 24214017, 20580462, 22351783, 22130673
- ATP1A3: PMID 23565249, 22496840, 23914201, 24988620, 22351044, 24662796
- ATP1B1: PMID 22791719, 21357747, 23894416, 21063813, 24920594, 22166216
- ATP8A2: PMID 23356265, 20627162, 21683099, 22244899, 20164921, 22264160
- AURKB: PMID 20435063, 22264160, 20969480, 21821530, 20966255, 23066024
- AWAT2: PMID 24694619, 24694619, 20005941, 19943908, 24578879, 24121514
- BBS9: PMID 23592195, 23383495, 20552970, 24950098, 20302345, 20156418
- BCL2: PMID 20969480, 20713095, 22015607, 23333634, 23363601, 23212077
- BTF3P11: PMID 20331738, 23333834, 20459757, 22479358, 22784015, 24755218
- CAPN2: PMID 21549862, 24059960, 23613308, 20094891, 22232565, 22232565
- CASP1 (caspase 1): PMID 24585381, 20955686, 23387960, 22014003, 21757759, 19544382
- CASP3: PMID 24070984, 21596015, 20955686, 22367208, 22032908, 23333634
- CASP8: PMID 21130887, 24075996, 20336607, 20300110, 23701470, 24467204
- CASP9: PMID 23203690, 23791937, 21778226, 23943438, 22606010, 22841280
- CBLL2: PMID 20421418, 22534308, 24784582, 22728137, 24140708, 20599909
- CBS: PMID 23936738, 23117410, 20455263, 20455263, 21467968, 22096601
- CCN2: PMID 21967332, 21424084, 20440274, 21928342, 21928342, 21630131
- CD4 (CD4 molecule): PMID 21143193, 22286395, 23432994, 23585893, 23685260, 20675408
- CDH2: PMID 23152408, 20631907, 22000710, 21647593, 21691087, 24891510
- CDT1 (chromatin licensing and DNA replication factor 1): PMID 21612298, 21773579, 24597976, 24597976, 22309849, 21561400
- CFB: PMID 23905988, 23581428, 22138485, 24730126, 23484278, 22988853
- CHCHD4: PMID 20367271, 22990235, 21700214, 22612783, 24360785, 24407114
- CPQ (carboxypeptidase Q): PMID 20004107, 22022579, 21276865, 20833209, 19913106, 22818473
- CROT: PMID 21726390, 21295800, 21479176, 21143889, 19593748, 20487537
- CSF2RA (colony stimulating factor 2 receptor subunit alpha): PMID 20873105, 24440455, 20015068, 20615121, 21127023, 22654773
- CSN2: PMID 20546912, 21384360, 21173178, 22209464, 21057952, 23568402
- CST3: PMID 23241243, 22866027, 21918259, 23984285, 22696137, 22467317
- CSTB: PMID 22157618, 22653546, 22380654, 20546912, 22696137, 24063889
- CTSH: PMID 22071081, 21264687, 20868724, 20103991, 20655912, 21255864
- CXCL12: PMID 23676772, 22172099, 22066471, 22066471, 23207101, 23207101
- CYCS: PMID 22045633, 20583800, 22015607, 22681241, 22086924, 22569094
- CYGB: PMID 21462923, 24782066, 22356576, 23297356, 23836259, 24233717
- CYLD (CYLD lysine 63 deubiquitinase): PMID 22103084, 19944518, 23944250, 24202293, 22613721, 23810423
- CYP2B6: PMID 23460027, 24468675, 21462923, 22460919, 23297356, 22584220
- CYP2C8: PMID 24863370, 20699412, 24056937, 23684808, 23126373, 21366264
- CYREN: PMID 21800868, 23606425, 23597439, 21812400, 24758031, 21264979
- CYSLTR2: PMID 24206272, 20530129, 21464294, 23219524, 22722751, 21917560
- DDR2: PMID 21275893, 23367183, 21788476, 21884940, 20338520, 20338520
- DECR1: PMID 23928216, 22125433, 22101434, 21732914, 22157818, 23901911
- DEFA4: PMID 22885029, 20457584, 23968349, 20537393, 21500108, 21560219
- DES: PMID 22027755, 22027755, 23180220, 23159989, 20440274, 24315344
- DSTN: PMID 23606258, 21225471, 22522003, 20218863, 23212077, 24040747
- EGF: PMID 24492345, 22411627, 24700787, 22158416, 21175431, 23560559
- EGFR: PMID 20112990, 21147502, 24492345, 19838701, 20609616, 22158416
- EPHB2: PMID 22316158, 23363601, 21627585, 23559494, 22460462, 24778456
- ERBB2: PMID 20537670, 24493095, 20609616, 22172396, 23705574, 21382719
- ERC2: PMID 23565252, 22998171, 23545741, 20650285, 24059960, 24076278
- ERVW-1: PMID 23342373, 23221553, 20392854, 24139306, 23653140, 22727685
- F3: PMID 23459989, 20672620, 24617568, 22562395, 21182418, 23434438
- F9: PMID 21255996, 22465191, 21418022, 24291687, 19699760, 22069618
- FBN1: PMID 24694619, 21932315, 21063442, 22539873, 22539873, 22393277
- FES: PMID 24344934, 24841983, 20348589, 20813839, 24899362, 20565889
- FEZF1: PMID 23476742, 24892799, 23280742, 21780214, 24573224, 22921679
- FN1: PMID 22964395, 24803071, 22721928, 21095185, 21907285, 22927047
- GABARAPL2: PMID 23144183, 19923912, 24379391, 24948247, 22441018, 23166325
- GAPDH (glyceraldehyde-3-phosphate dehydrogenase): PMID 20397974, 20105182, 20423326, 23749990, 20028662, 22607208
- GCH1 (GTP cyclohydrolase 1): PMID 21473798, 23239012, 21999246, 22483306, 21130634, 21176768
- GCK: PMID 23141324, 21276865, 21276865, 24932680, 20199659, 19889947
- GINS1: PMID 20407892, 22752343, 24640878, 21292324, 20439763, 20018879
- GJA1 (gap junction protein alpha 1): PMID 20367271, 20233983, 21865601, 20367259, 24625320, 22767599
- GLI2: PMID 25037882, 22138550, 21785859, 24627243, 21454668, 21858100
- GLRX: PMID 20406640, 20406640, 22155275, 21275844, 20805327, 24714563
- GPX1: PMID 24024164, 20397845, 20301000, 20301000, 22522003, 20556486
- GSTK1: PMID 24667966, 24825169, 22981805, 23183361, 20682345, 21177852
- GTF2A1L: PMID 23300700, 21168510, 23257203, 23925403, 24202293, 21056107
- HAMP: PMID 22126836, 24604812, 21097634, 22511989, 21838701, 23748217
- HAVCR1: PMID 21698673, 22949845, 21533154, 22126412, 21396445, 23894402
- HBB: PMID 22119205, 20103991, 22539347, 21334328, 20122672, 24699522
- HEBP1: PMID 24278719, 23294312, 23294312, 21593323, 21593323, 21281712
- HK1: PMID 21152909, 20397974, 23183700, 22126412, 22613981, 22843785
- HMOX1: PMID 22264017, 19800325, 21506927, 21670314, 20601047, 23290930
- HPD: PMID 22496210, 21384482, 22659083, 22812498, 24728600, 20736513
- HSD11B1: PMID 20508181, 21838883, 21570882, 22912808, 24854385, 23388354
- HSD17B6: PMID 22990235, 21700214, 23056345, 24360785, 20348090, 23283984
- HSPA4 (heat shock protein family A (Hsp70) member 4): PMID 24548239, 24063889, 22551455, 19800325, 24548207, 24606067
- HTT: PMID 22451661, 23007398, 21454633, 24670645, 21310951, 20304925
- ICAM1: PMID 21159528, 21159528, 21796748, 21798038, 21798038, 21785859
- IL10: PMID 24325345, 24489099, 21533081, 22117600, 23638195, 22451733
- IL27: PMID 20144719, 20144719, 20144719, 23444317, 23910730, 24280012
- IL4: PMID 24348167, 24348167, 22117600, 20472030, 23127399, 20495560
- IL6: PMID 19778328, 19778328, 22451733, 24280012, 21953904, 24036885
- INS: PMID 19772924, 20858209, 22766443, 20540164, 24375486, 21905194
- INTS3: PMID 21616505, 20967782, 20967782, 24844136, 24844136, 23597439
- IRF6 (interferon regulatory factor 6): PMID 20061030, 22464970, 20363032, 20473113, 22479333, 22132326
- ISYNA1: PMID 20975889, 22874667, 22197662, 20028852, 20043987, 22623366
- JUP: PMID 22436850, 24884510, 24948248, 20559852, 22465014, 22718265
- KEAP1: PMID 24278719, 21391649, 21391649, 23647822, 21365312, 20421418
- KNG1: PMID 21687349, 21687349, 21687349, 20538006, 20538006, 20538006
- KRIT1: PMID 21947919, 21150265, 24615769, 22664103, 23839268, 22550304
- KRT10: PMID 21414348, 19653121, 22310694, 23760509, 20560834, 22043307
- LDHA: PMID 20117156, 22080017, 22097465, 22162043, 24082743, 21996179
- LEP (leptin): PMID 22497203, 23154184, 20871132, 23904601, 24505600, 22653842
- LGMN: PMID 24921705, 24388520, 22402106, 22196948, 22721948, 24020355
- LYZ: PMID 22676043, 23508895, 21761888, 21756934, 22461355, 24855140
- MAPK3: PMID 19928859, 20306284, 23471964, 21901307, 23363601, 21798567
- MMP2: PMID 21195159, 21195159, 23676772, 23676772, 21972973, 22517611
- MMP9: PMID 20138866, 22391572, 23954940, 21766372, 21766372, 22054242
- MPO: PMID 20685452, 22523385, 22147704, 22396778, 21561744, 22401569
- MSRB1: PMID 20229362, 22027001, 23283574, 24271273, 24271273, 21989933
- MSTO1: PMID 22676043, 23764732, 23882260, 23340406, 24611772, 23940796
- MTG1: PMID 21784859, 23409921, 24256730, 20451389, 22726655, 22157745
- MTHFR: PMID 20696177, 19793004, 23135229, 23065973, 20559280, 21690209
- MTR: PMID 21254764, 23319365, 24489099, 20644512, 23962003, 24313874
- NDUFA5: PMID 21732914, 21366264, 20105182, 24185215, 22460919, 22361849
- NLN: PMID 22336919, 21226994, 20868724, 19560498, 23229094, 23585893
- NONO: PMID 24585381, 22307687, 23497186, 20614171, 23263277, 23263277
- NPHS1: PMID 22056437, 23095896, 22355778, 25086894, 21785790, 24556855
- OPTN: PMID 20040600, 22454208, 21073860, 20967782, 20829359, 19919673
- P2RY2: PMID 22393010, 24523669, 21671897, 21671897, 21671897, 23936459
- P4HB: PMID 21357747, 23434683, 22612783, 20026073, 20695532, 19944705
- PARK7: PMID 21886817, 22515803, 24894116, 24894116, 21670272, 23766857
- PDXP: PMID 22570733, 20178744, 22166682, 23832195, 20736168, 23194275
- PHETA1: PMID 22426728, 23934810, 21763359, 23769875, 20136147, 23638362
- PI3: PMID 23122396, 23562245, 20024179, 21672511, 22200562, 23702330
- PLCB4: PMID 20647312, 19687800, 21842374, 21941299, 23226417, 22814252
- PLG: PMID 20961853, 19701911, 20050964, 21316742, 23200835, 22315016
- POLD4: PMID 24284316, 24472543, 20536428, 21085594, 22681886, 25093460
- POTEF: PMID 23811015, 23650574, 21575577, 23227172, 20536428, 19900461
- PPARG: PMID 22099303, 20536428, 20302927, 22145046, 22990116, 20038583
- PRDX1: PMID 25045760, 25045760, 23831576, 22385109, 25020380, 22099303
- PRDX2: PMID 22649538, 21543878, 21266572, 21555920, 23883684, 22166216
- PRDX5: PMID 21985914, 20868292, 22579620, 20397034, 23121505, 24403061
- PRPH: PMID 20213443, 20960079, 20858597, 20238000, 20508286, 22686939
- PRSS3: PMID 23454335, 20481521, 22887945, 22309997, 24846776, 24644073
- PTPN1: PMID 20015650, 19815393, 24531490, 22263876, 22263876, 20236928
- PTPRU: PMID 21884940, 20157115, 22577968, 22263876, 23820885, 21913686
- PVALB: PMID 22499214, 21244069, 20099839, 21256983, 20047515, 24879536
- REXO1L1P: PMID 23808802, 23832363, 24603274, 22410840, 21901307, 20821974
- RGS6: PMID 23633447, 24863370, 24988620, 24056937, 24662796, 20301000
- RHO: PMID 19751785, 21402039, 23439646, 23994436, 20061330, 20238000
- RNASEH2A: PMID 21141810, 21141810, 20513481, 20302927, 22284361, 22897979
- ROCK1: PMID 20459854, 19712539, 20504765, 20171366, 20171366, 20472030
- ROS1: PMID 21193739, 21856739, 21951640, 22780875, 22854745, 22023733
- RYR1: PMID 21150295, 21150295, 21196188, 21196188, 24130553, 24130553
- SLC1A1: PMID 22934169, 21593323, 21593323, 21593323, 21373771, 21373771
- SLC25A16: PMID 23438263, 22123425, 24267569, 20083307, 22873701, 23116483
- SLC25A20: PMID 23143261, 24717323, 23020305, 20848425, 21326343, 21341395
- SLC26A1: PMID 24024164, 21544543, 20039042, 21670314, 23464732, 24308460
- SLC43A2: PMID 23925403, 23748165, 21917917, 21377531, 22667998, 22935196
- SLC52A2: PMID 22931530, 20544240, 21651479, 21041084, 22385476, 22579620
- SLC7A1 (solute carrier family 7 member 1): PMID 21513707, 20799089, 20838280, 20736168, 23832363, 22438866
- SOD1: PMID 21513707, 22498933, 22804629, 21549862, 24026195, 20079423
- SPARC: PMID 21244345, 21909261, 22787134, 23180633, 23864715, 21805150
- SSTR4: PMID 20338065, 22435800, 23301856, 22865342, 21715684, 23468933
- STAT3 (signal transducer and activator of transcription 3): PMID 24755219, 24755219, 24755219, 23810499, 23810499, 20807804
- SUOX (sulfite oxidase): PMID 20358871, 21072368, 22035973, 23025405, 24902036, 24147957
- TACR2: PMID 24225431, 23229639, 22935450, 20682345, 22309849, 22235291
- TAOK1: PMID 23690471, 22065587, 24260525, 21464294, 22394022, 20605904
- TAS2R62P: PMID 21106832, 21106832, 19969520, 20736068, 21643578, 21531718
- TGM2 (transglutaminase 2): PMID 24888439, 20547769, 20547769, 23011841, 23835447, 23835447
- TLR2: PMID 22634295, 23094979, 22385476, 22467654, 20091415, 20091415
- TLR4: PMID 21923278, 21923278, 22293756, 22580186, 23207101, 21145045
- TNF: PMID 21947608, 21195186, 22246941, 24266532, 23750247, 24788184
- TP53: PMID 21964498, 21542244, 23831472, 23863845, 20208557, 23492768
- TPM3: PMID 20194792, 22719858, 24045943, 23413873, 21832060, 22352759
- TRAF3: PMID 20067811, 20067811, 20548785, 24730126, 21949653, 23942053
- TRAPPC9: PMID 22068050, 22499784, 24862198, 24381635, 20193733, 21753873
- TRPA1: PMID 23396078, 21908607, 22207754, 24202912, 23413359, 19808063
- TSC1: PMID 21784859, 24559112, 23863845, 20208557, 23690170, 22881286
- TSPAN1: PMID 22086656, 22705056, 20591428, 20591428, 23525969, 23532308
- TUBE1: PMID 21406120, 20466146, 23913147, 23840827, 21890472, 22451060
- TXN: PMID 24469455, 21616164, 21616164, 20177947, 21275844, 20500879
- TYR: PMID 23194744, 23194744, 20188058, 24721445, 22938712, 22189272
- TYRP1: PMID 22399135, 22016736, 23682261, 23776208, 20363032, 23413359
- UBE2K: PMID 20831869, 22949505, 20014027, 22130545, 21890472, 23578663
- USO1 (USO1 vesicle transport factor): PMID 22523076, 22036313, 20813522, 22964305, 22157749, 22222463
- VEGFA: PMID 21321115, 21945747, 22537066, 23690170, 22429838, 23176598
- VSIG2: PMID 22685283, 24896355, 21467968, 20508286, 23344997, 20541568
- VTRNA1-1: PMID 23240036, 23555720, 21926175, 22884438, 22641084, 24161127
- VWF: PMID 20351307, 22447656, 20946172, 20570857, 22207689, 20886194
- WDTC1 (WD and tetratricopeptide repeats 1): PMID 23896515, 22130673, 23935053, 23333622, 21939270, 24184914

Compound: L-cysteine
